cellular response to interleukin-6
Gallus gallus, Gene Ontology annotations

Any process that results in a change in state or activity of a cell (in terms of movement, secretion, enzyme production, gene expression, etc.) as a result of an interleukin-6 stimulus.

Identifier: GO:0071354
Synonyms: cellular response to IL-6
Parent terms: is a response to interleukin-6; is a cellular response to cytokine stimulus
Child terms with annotated genes: interleukin-6-mediated signaling pathway (11)
Aspect: biological process
Evidence codes: IBA biological aspect of ancestor; IEA electronic annotation

Genes annotated directly (1):
- SBNO2 (strawberry notch homolog 2): involved in, IBA; IEA

Genes annotated directly: involved in, IEA (4):
PID1, ST3GAL6, NFKB1, PTPRT

Further genes annotated to more specific terms (11):
- SRC (SRC proto-oncogene, non-receptor tyrosine kinase)
- IL31RA (interleukin 31 receptor A)
- CTR9 (CTR9 homolog, Paf1/RNA polymerase II complex component)
- IL6 (interleukin 6)
- IL6R (interleukin 6 receptor)
- CEBPA (CCAAT/enhancer binding protein alpha)
- YAP1 (Yes associated protein 1)
- JAK1 (Janus kinase 1)
- FER (fer (fps/fes related) tyrosine kinase)
- STAT3 (signal transducer and activator of transcription 3)
- IL6ST (interleukin 6 signal transducer)
